GO term: perinuclear endoplasmic reticulum membrane
Species: Saccharomyces cerevisiae S288C
Database: Gene Ontology annotations
Description: The membrane of the perinuclear endoplasmic reticulum, which is the portion of endoplasmic reticulum, the intracellular network of tubules and cisternae, that occurs near the nucleus.
Identifier: GO:1990578
Synonyms: perinuclear ER membrane
Parent terms: is a organelle membrane; part of endoplasmic reticulum membrane; part of perinuclear endoplasmic reticulum
Aspect: cellular component
Evidence codes: IDA direct assay; IEA electronic annotation

Genes annotated directly (3):
- LAM1 (Lam1p): is active in, IDA PMID:40291949 | located in, IEA
- SIP3 (Sip3p): is active in, IDA PMID:40291949 | located in, IEA
- YPF1 (aspartic endopeptidase): located in, IDA PMID:25454947
